# Neural Crest cell:Germ

Organism: Homo sapiens
Source: Enrichr library CellMarker Augmented 2021
Set type: marker genes of a cell type
Resource: http://biocc.hrbmu.edu.cn/CellMarker/

Genes (101):
- ADAMTS10 (ADAM metallopeptidase with thrombospondin type 1 motif 10)
- ADGRB1 (adhesion G protein-coupled receptor B1)
- AEBP1 (AE binding protein 1)
- AKNA (AT-hook transcription factor)
- ARHGEF6 (Rac/Cdc42 guanine nucleotide exchange factor 6)
- B3GAT1 (beta-1,3-glucuronyltransferase 1)
- BACH2 (BACH transcriptional regulator 2)
- BCL11B (BCL11 transcription factor B)
- BEND5 (BEN domain containing 5)
- C10orf105 (chromosome 10 open reading frame 105)
- CAMK4 (calcium/calmodulin dependent protein kinase IV)
- CCND2 (cyclin D2)
- CDH23 (cadherin related 23)
- CELF2 (CUGBP Elav-like family member 2)
- CHST2 (carbohydrate sulfotransferase 2)
- CORO1A (coronin 1A)
- CROCC (ciliary rootlet coiled-coil, rootletin)
- DCHS1 (dachsous cadherin-related 1)
- DTX1 (deltex E3 ubiquitin ligase 1)
- ELMO1 (engulfment and cell motility 1)
- EPHB1 (EPH receptor B1)
- EVL (Enah/Vasp-like)
- FAM53B (family with sequence similarity 53 member B)
- FMNL3 (formin like 3)
- FXYD6 (FXYD domain containing ion transport regulator 6)
- FXYD7 (FXYD domain containing ion transport regulator 7)
- FYN (FYN proto-oncogene, Src family tyrosine kinase)
- GABBR1 (gamma-aminobutyric acid type B receptor subunit 1)
- GALNT8 (polypeptide N-acetylgalactosaminyltransferase 8)
- GAS7 (growth arrest specific 7)
- GFRA2 (GDNF family receptor alpha 2)
- GLT1D1 (glycosyltransferase 1 domain containing 1)
- GNG2 (G protein subunit gamma 2)
- GYPC (glycophorin C (Gerbich blood group))
- HDAC5 (histone deacetylase 5)
- HRH2 (histamine receptor H2)
- IFFO1 (intermediate filament family orphan 1)
- INPP4A (inositol polyphosphate-4-phosphatase type I A)
- ITGA4 (integrin subunit alpha 4)
- ITPKB (inositol-trisphosphate 3-kinase B)
- JPH4 (junctophilin 4)
- KCNA2 (potassium voltage-gated channel subfamily A member 2)
- KCNA3 (potassium voltage-gated channel subfamily A member 3)
- KDM4B (lysine demethylase 4B)
- KIF21B (kinesin family member 21B)
- KSR1 (kinase suppressor of ras 1)
- LIMD2 (LIM domain containing 2)
- LINGO3 (leucine rich repeat and Ig domain containing 3)
- LRRC4 (leucine rich repeat containing 4)
- LZTS1 (leucine zipper tumor suppressor 1)
- MAPK8IP3 (mitogen-activated protein kinase 8 interacting protein 3)
- MICAL1 (microtubule associated monooxygenase, calponin and LIM domain containing 1)
- MLC1 (modulator of VRAC current 1)
- MYO9B (myosin IXB)
- NCAM1 (neural cell adhesion molecule 1)
- NELL2 (neural EGFL like 2)
- NGFR (nerve growth factor receptor)
- NHSL2 (NHS like 2)
- NISCH (nischarin)
- NLGN3 (neuroligin 3)
- NLRP1 (NLR family pyrin domain containing 1)
- NOTCH1 (notch receptor 1)
- NTNG2 (netrin G2)
- OLIG1 (oligodendrocyte transcription factor 1)
- OLIG2 (oligodendrocyte transcription factor 2)
- PDE1B (phosphodiesterase 1B)
- PDZD4 (PDZ domain containing 4)
- PLCB2 (phospholipase C beta 2)
- PLEKHO1 (pleckstrin homology domain containing O1)
- PNMA3 (PNMA family member 3)
- PPP1R16B (protein phosphatase 1 regulatory subunit 16B)
- PPP2R2B (protein phosphatase 2 regulatory subunit Bbeta)
- PREX1 (phosphatidylinositol-3,4,5-trisphosphate dependent Rac exchange factor 1)
- PRKCB (protein kinase C beta)
- RASGRP2 (RAS guanyl releasing protein 2)
- RASSF2 (Ras association domain family member 2)
- RNF175 (ring finger protein 175)
- RTP5 (receptor transporter protein 5 (putative))
- S100B (S100 calcium binding protein B)
- S1PR1 (sphingosine-1-phosphate receptor 1)
- SATB1 (SATB homeobox 1)
- SDK2 (sidekick cell adhesion molecule 2)
- SEZ6L (seizure related 6 homolog like)
- SH2D3C (SH2 domain containing 3C)
- SIK3 (SIK family kinase 3)
- SOX8 (SRY-box transcription factor 8)
- SPOCK2 (SPARC (osteonectin), cwcv and kazal like domains proteoglycan 2)
- STMN3 (stathmin 3)
- SYT11 (synaptotagmin 11)
- TIAM1 (TIAM Rac1 associated GEF 1)
- TNRC6C (trinucleotide repeat containing adaptor 6C)
- TRIB2 (tribbles pseudokinase 2)
- TSHZ3 (teashirt zinc finger homeobox 3)
- TSPOAP1 (TSPO associated protein 1)
- TTYH2 (tweety family member 2)
- VASH1 (vasohibin 1)
- WDR86 (WD repeat domain 86)
- XYLT1 (xylosyltransferase 1)
- ZBTB18 (zinc finger and BTB domain containing 18)
- ZEB2 (zinc finger E-box binding homeobox 2)
- ZNF853 (zinc finger protein 853)
